microRNA set: AUGUGCC
Species: Homo sapiens
Database: miEAA, miRBase Seed family mature

microRNAs (1):
hsa-miR-455-5p
